Compound: LANSOPRAZOLE
Species: Homo sapiens
Database: Probes & Drugs

Targets (61):
- FBXO3 (F-box protein 3): biochemical pActivity 4.7
- ADORA3 (adenosine A3 receptor): biochemical pActivity 5.11
- PMP22 (peripheral myelin protein 22): biochemical pActivity 4.02
- HRH2 (histamine receptor H2): biochemical pActivity 5.07
- CYP2C19 (cytochrome P450 family 2 subfamily C member 19): biochemical pActivity 6.45; cellular pActivity 6.47
- ATP1B2 (ATPase Na+/K+ transporting subunit beta 2): biochemical pActivity 4.4
- ATP1B3 (ATPase Na+/K+ transporting subunit beta 3): biochemical pActivity 4.4
- ABCG2 (ATP binding cassette subfamily G member 2 (JR blood group)): biochemical pActivity 4.84
- ALOX15 (arachidonate 15-lipoxygenase): biochemical pActivity 4.6
- CCKBR (cholecystokinin B receptor): biochemical pActivity 4.66
- CHRM1 (cholinergic receptor muscarinic 1): biochemical pActivity 7.25
- PPIA (peptidylprolyl isomerase A): biochemical pActivity 6.12
- ATP1B1 (ATPase Na+/K+ transporting subunit beta 1): biochemical pActivity 4.4
- MAPT (microtubule associated protein tau): binding agent; biochemical pActivity 4.7
- CYP2C8 (cytochrome P450 family 2 subfamily C member 8): biochemical pActivity 5.24
- WDR5 (WD repeat domain 5): cellular pActivity 5.23
- NPY1R (neuropeptide Y receptor Y1): biochemical pActivity 4.61
- DDAH1 (dimethylarginine dimethylaminohydrolase 1): biochemical pActivity 4.29
- LMNA (lamin A/C): biochemical pActivity 4.7
- FASN (fatty acid synthase): biochemical pActivity 5.28; cellular pActivity 4.03
- TSHR (thyroid stimulating hormone receptor): biochemical pActivity 6.9
- REP: biochemical pActivity 6.1
- SARM1 (sterile alpha and TIR motif containing 1): biochemical pActivity 5.47
- OPRK1 (opioid receptor kappa 1): biochemical pActivity 5.31
- FFP: biochemical pActivity 4.54
- ATP4B (ATPase H+/K+ transporting subunit beta): inhibitor; biochemical pActivity 6.4; drug target
- GHSR (growth hormone secretagogue receptor): biochemical pActivity 5.01
- CYP2D6 (cytochrome P450 family 2 subfamily D member 6 (gene/pseudogene)): biochemical pActivity 4.9; cellular pActivity 5.28
- CYP3A4 (cytochrome P450 family 3 subfamily A member 4): biochemical pActivity 4.8
- ATP1A1 (ATPase Na+/K+ transporting subunit alpha 1): biochemical pActivity 4.4
- CYP1A2 (cytochrome P450 family 1 subfamily A member 2): biochemical pActivity 5.0
- IDO1 (indoleamine 2,3-dioxygenase 1): cellular pActivity 4.03
- NPC1 (NPC intracellular cholesterol transporter 1): biochemical pActivity 5.55
- IDO2 (indoleamine 2,3-dioxygenase 2): cellular pActivity 5.09
- DRD4 (dopamine receptor D4): biochemical pActivity 5.68
- ATP1A2 (ATPase Na+/K+ transporting subunit alpha 2): biochemical pActivity 4.4
- TBXA2R (thromboxane A2 receptor): biochemical pActivity 5.46
- GAA (alpha glucosidase): biochemical pActivity 4.9
- ABCB1 (ATP binding cassette subfamily B member 1): cellular pActivity 4.2
- TACR1 (tachykinin receptor 1): biochemical pActivity 4.77
- KDM4E (lysine demethylase 4E): biochemical pActivity 4.65
- GLA (galactosidase alpha): biochemical pActivity 5.3
- RAB9A (RAB9A, member RAS oncogene family): biochemical pActivity 5.5
- ENGASE (endo-beta-N-acetylglucosaminidase): cellular pActivity 4.61
- OPRM1 (opioid receptor mu 1): biochemical pActivity 5.39
- ATP1A3 (ATPase Na+/K+ transporting subunit alpha 3): biochemical pActivity 4.4
- ATP4A (ATPase H+/K+ transporting subunit alpha): inhibitor; biochemical pActivity 6.4; drug target
- HPGD (15-hydroxyprostaglandin dehydrogenase): biochemical pActivity 4.65
- HSD17B10 (hydroxysteroid 17-beta dehydrogenase 10): biochemical pActivity 5.25
- PHOSPHO1 (phosphoethanolamine/phosphocholine phosphatase 1): biochemical pActivity 6.36
- ALDH1A1 (aldehyde dehydrogenase 1 family member A1): biochemical pActivity 4.7
- ATP1A4 (ATPase Na+/K+ transporting subunit alpha 4): biochemical pActivity 4.4
- HTR3A (5-hydroxytryptamine receptor 3A): biochemical pActivity 5.64
- KMT2A (lysine methyltransferase 2A): cellular pActivity 5.23
- HIF1A (hypoxia inducible factor 1 subunit alpha): biochemical pActivity 4.95
- AMPC: biochemical pActivity 4.05
- FXYD2 (FXYD domain containing ion transport regulator 2): biochemical pActivity 4.4
- RORC (RAR related orphan receptor C): biochemical pActivity 4.8
- ADORA1 (adenosine A1 receptor): biochemical pActivity 4.77
- CYP2C9 (cytochrome P450 family 2 subfamily C member 9): biochemical pActivity 4.56
- OPRD1 (opioid receptor delta 1): biochemical pActivity 5.08
